Organism: Homo sapiens
Source: Harmonizome dataset HMDB Metabolites of Enzymes
Set type: metabolite
Association: protein-metabolite associations by manual literature curation
Measurement: association by literature curation

Genes (77):
APOA5, PTDSS1, PLA2G12B, PNPLA6, ATP8B3, BDH1, CEPT1, MOGAT2, PLA2G2E, PLA2G2F, PLB1, ATP10D, SGMS2, PCYT1B, PLA2G3, PITPNM2, PLSCR5, LYPLA2, PLA2G4E, PLA2G15, LPCAT1, PCTP, PLCD3, PLTP, ATP9A,
ATP8A1, CHKA, PLA2G4B, PITPNB, PLA2G12A, PLA2G4F, CHPT1, ATP10A, PLD1, PITPNM3, ARFGAP1, PLA2G1B, ATP8B1, PLD4, ATP8B2, PITPNM1, LCAT, ATP11A, PLSCR1, PLD2, PLSCR2, PLA2G4D, ATP11C, ATP10B, PEMT,
PLA2G4A, PLA2G10, LYPLA1, ATP8A2, PEBP4, PITPNA, PEBP1, PLSCR3, LPCAT3, PLA2G2C, PLA2G6, LPCAT2, PLA2G5, PLD3, ATP11B, SCGB1A1, ABCB4, ATP8B4, CLC, PCYT1A, PLA2G2D, PLA2G4C, LRAT, PLSCR4, PLD6,
SGMS1, PLA2G2A

Gene list: PC(14:1(9Z)/16:0)
Link: http://www.hmdb.ca/metabolites/HMDB07902
